PD230960
Homo sapiens, Probes & Drugs

Targets (8):
- HPGD (15-hydroxyprostaglandin dehydrogenase): biochemical pActivity 4.55
- IMPA1 (inositol monophosphatase 1): biochemical pActivity 4.9
- HSD17B10 (hydroxysteroid 17-beta dehydrogenase 10): biochemical pActivity 5.05
- KDM4E (lysine demethylase 4E): biochemical pActivity 5.2
- HTT (huntingtin): biochemical pActivity 5.9
- SMN1 (survival of motor neuron 1, telomeric): biochemical pActivity 7.65
- ALDH1A1 (aldehyde dehydrogenase 1 family member A1): biochemical pActivity 4.62
- NPSR1 (neuropeptide S receptor 1): biochemical pActivity 4.7
